GO term: heterochromatin
Species: Mus musculus
Database: Gene Ontology annotations
Description: A compact and highly condensed form of chromatin that is refractory to transcription.
Identifier: GO:0000792
Synonyms: transcriptionally inactive chromatin; transcriptionally silent chromatin
Parent terms: is a chromatin
Child terms with annotated genes: sex chromatin (6); pericentric heterochromatin (46); rDNA heterochromatin (5); senescence-associated heterochromatin focus (5)
Aspect: cellular component
Evidence codes: IBA biological aspect of ancestor; IDA direct assay; IEA electronic annotation; ISO sequence orthology; ISS sequence or structural similarity; TAS traceable author statement

Genes annotated directly (62):
- Anapc7 (anaphase promoting complex subunit 7): located in, ISS; IEA; ISO
- Asb7 (ankyrin repeat and SOCS box-containing 7): is active in, ISS; IBA; IEA; ISO
- Atrx (ATRX, chromatin remodeler): located in, IDA PMID:14519686; IDA PMID:15252119; IDA PMID:17296936; IEA
- Bend3 (BEN domain containing 3): located in, IEA; ISS; ISO
- Bmi1 (Bmi1 proto-oncogene, polycomb ring finger): located in, IDA PMID:18311137
- Cbx1 (chromobox 1): is active in, ISO
- Cbx2 (chromobox 2): is active in, IBA | located in, IDA PMID:16537902; IDA PMID:18311137
- Cbx3 (chromobox 3): located in, IDA PMID:10562550; ISO
- Cbx5 (chromobox 5): is active in, IEA; ISO | located in, IDA PMID:10318760; IDA PMID:14730304; IDA (part of myelinating Schwann cell) PMID:15070898; IDA PMID:15998811
- Cbx6 (chromobox 6): located in, IDA PMID:16537902
- Cbx7 (chromobox 7): located in, IDA PMID:16537902
- Cbx8 (chromobox 8): located in, IDA PMID:16537902
- Chd5 (chromodomain helicase DNA binding protein 5): located in, IDA PMID:23318260
- Cnot12 (CCR4-NOT transcription complex subunit 12): is active in, IBA | located in, IEA; ISO
- Daxx (Fas death domain-associated protein): colocalizes with, IDA PMID:17081986 | located in, IDA PMID:15252119
- Ddx6 (DEAD-box helicase 6): located in, ISO; IEA
- Dnmt1 (DNA methyltransferase 1): is active in, IDA PMID:21518897; IDA PMID:22323818; IDA PMID:29053958; IEA; 1 more | located in, IDA PMID:14519686
- Dnmt3a (DNA methyltransferase 3A): located in, IDA PMID:11934864; IEA
- Dnmt3b (DNA methyltransferase 3B): located in, IDA PMID:11934864; IDA PMID:14519686; IDA (part of epiblast cell) PMID:16543361; IEA
- Dnmt3l (DNA methyltransferase 3-like): located in, IDA PMID:11934864
- Eme1 (essential meiotic structure-specific endonuclease 1): located in, IDA PMID:18692478
- Ezh1 (enhancer of zeste 1 polycomb repressive complex 2 subunit): located in, IDA PMID:19026781; IEA
- Ezh2 (enhancer of zeste 2 polycomb repressive complex 2 subunit): is active in, IEA; ISO | located in, IEA
- Foxc1 (forkhead box C1): located in, ISS; IEA; ISO
- H1f2 (H1.2 linker histone, cluster member): is active in, ISS; IEA; ISO
- H1f3 (H1.3 linker histone, cluster member): is active in, IEA; ISO
- H1f4 (H1.4 linker histone, cluster member): is active in, ISO | located in, IEA; ISO
- H1f5 (H1.5 linker histone, cluster member): located in, IEA; ISO
- H2az1 (H2A.Z variant histone 1): located in, IEA; ISO
- H3f4 (H3.4 histone, cluster member): located in, IDA (part of testis) PMID:26388943
- Hdac1 (histone deacetylase 1): located in, IDA PMID:14519686; IDA (part of early embryonic cell (metazoa); part of inner cell mass) PMID:14643676; IDA (part of trophectodermal cell; part of trophectoderm) PMID:14643676
- Hdac2 (histone deacetylase 2): located in, IDA PMID:14519686; IDA (part of early embryonic cell (metazoa); part of inner cell mass) PMID:14643676; IDA (part of trophectodermal cell; part of trophectoderm) PMID:14643676
- Kmt5c (lysine methyltransferase 5C): located in, IEA; ISO
- Mbd1 (methyl-CpG binding domain protein 1): located in, IDA PMID:14519686
- Mbd2 (methyl-CpG binding domain protein 2): located in, IDA PMID:14519686; IDA (part of early embryonic cell (metazoa); part of inner cell mass) PMID:14643676; IDA (part of trophectodermal cell; part of trophectoderm) PMID:14643676
- Mbd3 (methyl-CpG binding domain protein 3): located in, IDA (part of early embryonic cell (metazoa); part of inner cell mass) PMID:14643676; IDA (part of trophectodermal cell; part of trophectoderm) PMID:14643676
- Mecp2 (methyl CpG binding protein 2): is active in, IBA | located in, IDA PMID:14519686; IDA PMID:17296936; IDA PMID:18334558; IEA; 1 more
- Morc2a (microrchidia 2A): located in, ISS; ISO
- Mphosph8 (M-phase phosphoprotein 8): located in, ISS; IEA; ISO
- Orc2 (origin recognition complex, subunit 2): is active in, IBA | located in, IDA PMID:15998811; IEA; ISO
- Phc2 (polyhomeotic 2): located in, IDA PMID:18311137
- Pphln1 (periphilin 1): is active in, ISO
- Psip1 (PC4 and SFRS1 interacting protein 1): located in, ISS; ISO
- Rnf2 (ring finger protein 2): located in, IDA PMID:18311137
- Rrp1b (ribosomal RNA processing 1B): located in, IDA PMID:19710015
- Sall1 (spalt like transcription factor 1): located in, IDA PMID:17295837; IEA; ISO
- Sall4 (spalt like transcription factor 4): located in, IDA PMID:17295837
- Satb1 (special AT-rich sequence binding protein 1): located in, IDA PMID:12692553
- Sirt1 (sirtuin 1): located in, IDA PMID:18004385; IEA; ISO
- Sirt2 (sirtuin 2): located in, ISS; ISO
- Smarcad1 (SNF2 related chromatin remodeling ATPase with DExD box 1): located in, IDA PMID:21549307
- Suv39h1 (suppressor of variegation 3-9 1): is active in, ISO | located in, TAS PMID:11094092; IDA PMID:18004385; IEA; ISO
- Suv39h2 (suppressor of variegation 3-9 2): located in, IDA PMID:11094092; IEA
- Tasor (transcription activation suppressor): is active in, IBA | located in, IEA; ISO
- Tcp1 (t-complex protein 1): located in, IDA PMID:12915127; ISO; IEA
- Top2b (topoisomerase (DNA) II beta): colocalizes with, ISO
- Trim28 (tripartite motif-containing 28): located in, IDA PMID:10562550
- Uba1 (ubiquitin-like modifier activating enzyme 1): colocalizes with, IEA; ISO
- Uhrf1 (ubiquitin-like, containing PHD and RING finger domains, 1): is active in, IDA PMID:26065575 | located in, IDA PMID:17994007; IDA PMID:18692478; IDA PMID:21489993; IEA; 1 more
- Uhrf2 (ubiquitin-like, containing PHD and RING finger domains 2): located in, IDA PMID:21598301; IEA
- Wdr76 (WD repeat domain 76): is active in, IBA | located in, ISS; IEA; ISO
- Zfp57 (zinc finger protein 57): located in, IDA (part of myelinating Schwann cell) PMID:15070898

Genes annotated directly: located in, ISO (7):
- Igfbp3 (insulin-like growth factor binding protein 3)
- Aldoa (aldolase A, fructose-bisphosphate)
- A1cf (APOBEC1 complementation factor)
- Sumo1 (small ubiquitin-like modifier 1)
- Morc2b (microrchidia 2B)
- Vdr (vitamin D (1,25-dihydroxyvitamin D3) receptor)
- Hsf1 (heat shock factor 1)

Further genes annotated to more specific terms (48):
- Zfp512b (zinc finger protein 512B)
- Esco2 (establishment of sister chromatid cohesion N-acetyltransferase 2)
- Kdm4b (lysine (K)-specific demethylase 4B)
- Ring1 (ring finger protein 1)
- Cdkn2b (cyclin dependent kinase inhibitor 2B)
- Hmga1 (high mobility group AT-hook 1)
- H2al1a (H2A histone family member L1A)
- Cfdp1 (craniofacial development protein 1)
- H2al1e (H2A histone family member L1E)
- Macroh2a1 (macroH2A.1 histone)
- Rrp8 (ribosomal RNA processing 8)
- Cenpb (centromere protein B)
- Hells (helicase, lymphoid specific)
- Sirt6 (sirtuin 6)
- Cenpa (centromere protein A)
- G2e3 (G2/M-phase specific E3 ubiquitin ligase)
- Kdm4a (lysine (K)-specific demethylase 4A)
- Ncapd3 (non-SMC condensin II complex, subunit D3)
- Incenp (inner centromere protein)
- Phc1 (polyhomeotic 1)
- Hmga2 (high mobility group AT-hook 2)
- H2al2a (H2A histone family member L2A)
- Cenpc1 (centromere protein C1)
- Ikzf1 (IKAROS family zinc finger 1)
- Flywch1 (FLYWCH-type zinc finger 1)
- Kdm4c (lysine (K)-specific demethylase 4C)
- Eed (embryonic ectoderm development)
- Chrac1 (chromatin accessibility complex 1)
- Nop53 (NOP53 ribosome biogenesis factor)
- Pcgf2 (polycomb group ring finger 2)
- H2al1m (H2A histone family member L1M)
- Cdkn2a (cyclin dependent kinase inhibitor 2A)
- H2al1b (H2A histone family member L1B)
- H2al1k (H2A histone family member L1K)
- Pole3 (polymerase (DNA directed), epsilon 3 (p17 subunit))
- Baz2a (bromodomain adjacent to zinc finger domain, 2A)
- Snai1 (snail family zinc finger 1)
- Lrwd1 (leucine-rich repeats and WD repeat domain containing 1)
- Smarca5 (SNF2 related chromatin remodeling ATPase 5)
- Baz1a (bromodomain adjacent to zinc finger domain 1A)
- Kdm4d (lysine (K)-specific demethylase 4D)
- Suz12 (SUZ12 polycomb repressive complex 2 subunit)
- H2al1o (H2A histone family member L1O)
- H2al1n (H2A histone family member L1N)
- Zfp618 (zinc finger protein 618)
- Zfp512 (zinc finger protein 512)
- Baz1b (bromodomain adjacent to zinc finger domain, 1B)
- H2al1j (H2A histone family member L1J)
